Relations of Homo sapiens PRELID1 in curated interaction databases, through Pathway Commons

PRELID1 interacts with ACTL6B (BioGRID) [PMID 33961781]; ADCK1 (BioGRID) [PMID 27499296]; COQ9 (BioGRID) [PMID 27499296]; CRTAP (BioGRID) [PMID 33961781]; CRYAA (BioGRID) [PMID 33961781]; CRYAB (IntAct/BioGRID) [PMID 26186194, 28514442, 33961781]; CYRIB (BioGRID) [PMID 33961781]; FAM162A (BioGRID) [PMID 33961781]; KCNE3 (BioGRID) [PMID 33961781]; MTNR1A (IntAct/BioGRID) [PMID 26514267]; NAA50 (BioGRID) [PMID 33961781]; NRSN1 (BioGRID) [PMID 33961781]; PDXP (BioGRID) [PMID 33961781]; PIPSL (BioGRID) [PMID 33961781]; QRICH1 (BioGRID) [PMID 33961781]; RGS9BP (BioGRID) [PMID 33961781]; RIGI (BioGRID) [PMID 32513696]; STARD7 (BioGRID) [PMID 27499296]; STOML2 (BioGRID) [PMID 27499296]; SYNGR2 (BioGRID) [PMID 33961781]; TNFRSF1A (IntAct/BioGRID) [PMID 28514442]; TNIP2 (BioGRID) [PMID 27609421]; TRIAP1 (IntAct/BioGRID) [PMID 26186194, 27499296, 28514442, 30850607, 33961781]; VRK1 (BioGRID) [PMID 33961781]; ZMPSTE24 (BioGRID) [PMID 33961781].